microRNA set: Germ Cells
Species: Mus musculus
Database: miEAA, miRWalk Organs mature

microRNAs (12):
- mmu-let-7a-5p
- mmu-let-7e-5p
- mmu-miR-125a-5p
- mmu-miR-125b-5p
- mmu-miR-128-3p
- mmu-miR-290a-3p
- mmu-miR-291a-3p
- mmu-miR-292a-3p
- mmu-miR-293-3p
- mmu-miR-294-3p
- mmu-miR-295-3p
- mmu-miR-29b-3p
